Organism: Homo sapiens
Source: singleCellBase
Tissue: Intestine

Markers, PMID 33406409 (4):
- CENPF (centromere protein F)
- TOP2A (DNA topoisomerase II alpha)
- PTPRC (protein tyrosine phosphatase receptor type C)
- MKI67 (marker of proliferation Ki-67)

Cell type: Immune_cycling, Intestine
Subtypes: Immune Cell cycle
Papers: Spatiotemporal analysis of Human intestinal development at single-cell resolution
